Organism: Mus musculus
Source: Alliance of Genome Resources curated wild-type expression
Aspect: anatomical structure

Genes expressed here (4):
- Gfra1 (glial cell line derived neurotrophic factor family receptor alpha 1): (TS28, immunohistochemistry) PMID:12668632
- Rgma (repulsive guidance molecule family member A): (TS28, RNA in situ) PMID:16032658
- Rgmb (repulsive guidance molecule family member B): (TS28, RNA in situ) PMID:16032658
- Slc1a4 (solute carrier family 1 (glutamate/neutral amino acid transporter), member 4): (TS28, immunohistochemistry) PMID:15631009

Structure: submucous nerve plexus
Identifier: EMAPA:35834
Parent terms: part of intrinsic nerve plexus
